# negative regulation of protein localization to endosome

Organism: Bos taurus
Source: Gene Ontology annotations
Aspect: biological process
Evidence codes: IEA electronic annotation

Any process that stops, prevents or reduces the frequency, rate or extent of protein localization to endosome.

Genes annotated directly (1):
- ANKRD13A (ankyrin repeat domain 13A): involved in, IEA

Identifier: GO:1905667
Synonyms: down regulation of protein localisation in endosome; down regulation of protein localization in endosome; down regulation of protein localization to endosome; down-regulation of protein localisation in endosome; down-regulation of protein localization in endosome; down-regulation of protein localization to endosome
Parent terms: is a negative regulation of protein localization; is a regulation of protein localization to endosome
Regulates: negatively regulates protein localization to endosome
